cervix carcinoma
Mus musculus, Alliance of Genome Resources disease annotations

A cervical cancer that is located in the cervix uteri or located in the cervical area and that has material basis in abnormally proliferating cells derives from epithelial cells.

Identifier: DOID:2893
Synonyms: carcinoma cervix uteri; carcinoma of cervix; carcinoma of the cervix uteri; cervical carcinoma
Parent terms: is a carcinoma; is a cervical cancer
Child terms with annotated genes: cervical adenocarcinoma (5); cervical squamous cell carcinoma (22)
Evidence codes: IEA electronic annotation

Associated genes (21):
- Ccnd3 (cyclin D3): marker via orthology, IEA based on CCND3 (Hsa)
- Erap1 (endoplasmic reticulum aminopeptidase 1): implicated via orthology, IEA based on ERAP1 (Hsa)
- Bak1 (BCL2-antagonist/killer 1): implicated via orthology, IEA based on BAK1 (Hsa)
- Tsg101 (tumor susceptibility gene 101): implicated via orthology, IEA based on TSG101 (Hsa)
- Cd9 (CD9 antigen): marker via orthology, IEA based on CD9 (Hsa)
- Mgmt (O-6-methylguanine-DNA methyltransferase): implicated via orthology, IEA based on MGMT (Hsa)
- Ptgs1 (prostaglandin-endoperoxide synthase 1): marker via orthology, IEA based on PTGS1 (Hsa)
- Efemp2 (epidermal growth factor-containing fibulin-like extracellular matrix protein 2): marker via orthology, IEA based on EFEMP2 (Hsa)
- H19 (H19, imprinted maternally expressed transcript): marker via orthology, IEA based on H19 (Hsa)
- Gstt1 (glutathione S-transferase, theta 1): implicated via orthology, IEA based on GSTT1 (Hsa)
- Gstm3 (glutathione S-transferase, mu 3): implicated via orthology, IEA based on GSTM1 (Hsa)
- Gstm2 (glutathione S-transferase, mu 2): implicated via orthology, IEA based on GSTM1 (Hsa)
- Apex1 (apurinic/apyrimidinic endonuclease 1): implicated via orthology, IEA based on APEX1 (Hsa)
- Sparc (secreted acidic cysteine rich glycoprotein): implicated via orthology, IEA based on SPARC (Hsa)
- Gstm6 (glutathione S-transferase, mu 6): implicated via orthology, IEA based on GSTM1 (Hsa)
- Tk1 (thymidine kinase 1): marker via orthology, IEA based on TK1 (Hsa)
- Ptk2 (PTK2 protein tyrosine kinase 2): marker via orthology, IEA based on PTK2 (Hsa)
- Fgfr3 (fibroblast growth factor receptor 3): implicated via orthology, IEA based on FGFR3 (Hsa)
- Tap2 (transporter 2, ATP-binding cassette, sub-family B (MDR/TAP)): implicated via orthology, IEA based on TAP2 (Hsa)
- Bag1 (BCL2-associated athanogene 1): marker via orthology, IEA based on BAG1 (Hsa)
- Gstm1 (glutathione S-transferase, mu 1): implicated via orthology, IEA based on GSTM1 (Hsa)

Further genes annotated to more specific terms (25):
- Tmbim6 (transmembrane BAX inhibitor motif containing 6)
- Tfrc (transferrin receptor)
- Fgf7 (fibroblast growth factor 7)
- Fos (Fos proto-oncogene, AP-1 transcription factor subunit)
- Ccl22 (C-C motif chemokine ligand 22)
- Smad3 (SMAD family member 3)
- Timp2 (tissue inhibitor of metalloproteinase 2)
- Brip1 (BRCA1 interacting protein C-terminal helicase 1)
- Mir31 (microRNA 31)
- Adar (adenosine deaminase, RNA-specific)
- Foxp3 (forkhead box P3)
- Fosl1 (fos-like antigen 1)
- Bax (BCL2-associated X protein)
- Csf1r (colony stimulating factor 1 receptor)
- Birc2 (baculoviral IAP repeat-containing 2)
- Tnfrsf4 (tumor necrosis factor receptor superfamily, member 4)
- Pdpn (podoplanin)
- Ccr4 (C-C motif chemokine receptor 4)
- Stk11 (serine/threonine kinase 11)
- Cd82 (CD82 antigen)
- Trp53 (transformation related protein 53)
- Tff1 (trefoil factor 1)
- Tymp (thymidine phosphorylase)
- Tnfsf4 (tumor necrosis factor (ligand) superfamily, member 4)
- Spink1 (serine peptidase inhibitor, Kazal type 1)
